GO term: ADP-glucose pyrophosphatase activity
Species: Sus scrofa
Database: Gene Ontology annotations
Description: Catalysis of the reaction: ADP-glucose + H2O = AMP + glucose-1-phosphate.
Identifier: GO:0080042
Synonyms: ADP-glucose pyrophosphohydrolase activity
Parent terms: is a ADP-sugar pyrophosphatase activity
Aspect: molecular function
Evidence codes: IDA direct assay; IEA electronic annotation

Genes annotated directly (1):
- NUDT14 (nudix hydrolase 14): enables, IDA PMID:12429023; IEA
